Organism: Caenorhabditis elegans
Source: WormEnrichr library GO Biological Process GeneRIF Predicted zscore
Set type: genes predicted for the term from their co-expression with genes already linked to it

Genes (200):
xnd-1 rde-3 ifet-1 zipt-7.1 F19B10.5 ZC53.1 cyb-2.1 dvc-1 wago-1 trcs-1 T13F2.6 F55A11.7 ptr-2 num-1 mes-1 C05C10.5 W03C9.2 ubxn-6 memi-2 ufd-3 meg-2 rbg-3 mel-26 egg-6 T09B9.1
pgap-1 Y18D10A.11 ced-3 C48B4.9 pak-2 gpd-1 meg-1 pie-1 zyg-11 pgm-3 C50B6.3 F07H5.10 hop-1 F31F6.2 nasp-2 F02E8.4 zwl-1 ran-3 T01C3.3 tcab-1 C01G8.1 cyb-2.2 F18A1.7 rml-1 F41G3.6
R04D3.3 B0261.7 F48A11.4 cpb-3 ent-5 tbp-1 rmd-1 gna-2 nos-1 ima-1 puf-7 T24D1.3 gon-14 air-1 T22D1.5 skr-17 pdp-1 ucp-4 mip-2 lotr-1 F33E11.2 eif-2A gln-5 samp-1 puf-6
C27D9.1 rcor-1 pzf-1 F52B5.2 daf-18 zipt-11 gldi-5 zif-1 mex-6 F23D12.2 W06B4.1 cgh-1 mrp-4 hpo-40 atx-3 snpc-1.2 tbx-36 npp-9 C04B4.2 spn-4 mom-2 aka-1 gex-5 gras-1 puf-5
edc-3 rnp-8 Y43E12A.3 orc-1 mina-1 W05F2.3 plin-1 rpn-5 era-1 fsn-1 cdc-25.1 T12C9.7 hxk-1 hrde-1 usip-1 C50E3.5 egg-3 car-1 pos-1 F35C11.5 F26G5.1 ari-1.4 F56C9.6 marc-3 gyg-2
inx-22 memi-1 larp-5 cey-3 apx-1 plk-1 klc-1 K07A1.17 mre-11 fbxa-215 trcs-2 inx-14 rpt-1 picc-1 mex-1 cpg-1 gpd-4 fem-3 mex-5 sun-1 srdf-3 cpna-3 daz-1 cey-2 mip-1
tbc-2 wdr-5.3 dnj-5 ima-2 dgtr-1 fem-2 F31B9.3 T12G3.6 puf-11 abi-1 pph-4.2 F14D7.2 acs-13 szy-4 hrpk-1 pup-2 prom-1 deps-1 sqv-7 ZK616.5 uba-1 oops-1 meg-3 C08F8.3 C27C12.3
sqv-5 F55A12.5 meg-4 oma-2 gld-3 R02F2.4 Y50D4C.6 har-2 K09E3.7 C16C8.12 cbd-1 wee-1.3 fbxa-170 sip-1 memi-3 H31G24.3 nemp-1 F56C9.3 puf-3 ooc-3 gla-3 wdr-4 cdc-48.1 glp-1 F14H3.5

Gene list: embryonic axis specification (GO:0000578)
